# regulation of taurine biosynthetic process

Organism: Gallus gallus
Source: Gene Ontology annotations
Aspect: biological process
Evidence codes: IEA electronic annotation

Any process that modulates the rate, frequency or extent of taurine biosynthesis.

Genes annotated directly (1):
- LRRC58 (leucine rich repeat containing 58): involved in, IEA

Identifier: GO:0062089
Parent terms: is a regulation of biosynthetic process; is a regulation of sulfur metabolic process
Regulates: regulates taurine biosynthetic process
